Structure: MSppaapa
Species: Caenorhabditis elegans
Database: WormBase anatomy annotations
Description: embryonic cell
Identifier: WBbt:0006154
Parent terms: is a apoptotic cell; is a embryonic cell

Genes expressed here (2):
- egl-18 (Putative transcription factor egl-18): WBPaper00004833
- elt-6 (Transcription factor elt-6): WBPaper00004833
